Organism: Homo sapiens
Source: Human Protein Atlas (part 2 of 2)

Genes, continued:
- MGARP: (group enriched, 2167383.4 Intensity)
- MIB2: (group enriched, 2558274.6 Intensity)
- MINDY2: (group enriched, 258504.7 Intensity)
- MMP14: (tissue enhanced, 7324128.2 Intensity)
- MORF4L2: (tissue enriched, 9613069.7 Intensity)
- MSANTD2: (tissue enriched, 309367.4 Intensity)
- MSI1: (group enriched, 156395.5 Intensity)
- MTCP1: (group enriched, 25224.5 Intensity)
- MTERF4: (tissue enhanced, 55430625.5 Intensity)
- MTSS1: (tissue enriched, 19863898.8 Intensity)
- MVB12A: (group enriched, 23597.5 Intensity)
- NAA38: (tissue enriched, 6556159.2 Intensity)
- NAALAD2: (tissue enriched, 8393.1 Intensity)
- NAF1: (tissue enhanced, 241591.5 Intensity)
- NBN (nibrin): (tissue enhanced, 3385466.7 Intensity)
- NCALD: (group enriched, 15706257.9 Intensity)
- NCOA1: (group enriched, 1357149.3 Intensity)
- NCOA2: (tissue enhanced, 2536901.2 Intensity)
- NDP: (tissue enriched, 176435.9 Intensity)
- NECAP2: (group enriched, 4581284.6 Intensity)
- NEURL1B: (tissue enriched, 16344.9 Intensity)
- NFYA: (group enriched, 1051907.0 Intensity)
- NGFR: (tissue enhanced, 2275637.8 Intensity)
- NHS: (group enriched, 54234.0 Intensity)
- NLRC5: (tissue enriched, 10915.2 Intensity)
- NME4: (tissue enhanced, 2734825.8 Intensity)
- NOC2L: (group enriched, 5735172.1 Intensity)
- NOL4L: (group enriched, 27960.4 Intensity)
- NOL7: (group enriched, 1848696.5 Intensity)
- NOMO1 (NODAL modulator 1): (tissue enhanced, 7092300.3 Intensity)
- NOP10: (group enriched, 698589.4 Intensity)
- NOP58: (group enriched, 24469315.1 Intensity)
- NOP9: (tissue enhanced, 7577847.3 Intensity)
- NPR1: (tissue enhanced, 9618023.8 Intensity)
- NPR2: (group enriched, 35211.0 Intensity)
- NR2F2: (group enriched, 3095460.7 Intensity)
- NRIP2: (tissue enhanced, 4530058.7 Intensity)
- NT5DC2: (tissue enriched, 2721048.3 Intensity)
- NT5E: (tissue enhanced, 65387181.7 Intensity)
- NTN4: (group enriched, 638488.4 Intensity)
- NUCKS1: (tissue enhanced, 247879881.9 Intensity)
- NUPR1: (group enriched, 5650.3 Intensity)
- NYNRIN: (group enriched, 742143.7 Intensity)
- OAF: (tissue enhanced, 2127393.3 Intensity)
- OAS1: (group enriched, 2240702.2 Intensity)
- OBSCN: (group enriched, 105820694.7 Intensity)
- OLFML1 (olfactomedin like 1): (tissue enhanced, 189354138.9 Intensity)
- OLFML2A: (tissue enriched, 18633.0 Intensity)
- OLFML3: (tissue enhanced, 313271977.6 Intensity)
- ORC3: (tissue enriched, 312476202.2 Intensity)
- OS9: (tissue enhanced, 19027689.1 Intensity)
- OSMR: (group enriched, 17143.4 Intensity)
- OXA1L: (group enriched, 7065180.3 Intensity)
- P3H3: (tissue enhanced, 764839.0 Intensity)
- P3H4: (tissue enriched, 172769.5 Intensity)
- PABIR2: (group enriched, 87245.5 Intensity)
- PADI6 (peptidyl arginine deiminase 6): (tissue enriched, 8635562.3 Intensity)
- PAGE4: (group enriched, 312384.8 Intensity)
- PAGR1: (tissue enhanced, 113001.8 Intensity)
- PANX1: (group enriched, 267936.9 Intensity)
- PARD6G: (tissue enriched, 755571.4 Intensity)
- PARP16: (group enriched, 692151.2 Intensity)
- PATZ1: (group enriched, 37371.8 Intensity)
- PBX1: (group enriched, 2196954.0 Intensity)
- PDE1C: (tissue enhanced, 49645679.3 Intensity)
- PDGFRA: (tissue enriched, 6193217.7 Intensity)
- PDPN: (tissue enhanced, 1163407.2 Intensity)
- PEAR1: (tissue enhanced, 548671.9 Intensity)
- PEG3: (tissue enriched, 6915055.0 Intensity)
- PGAM4: (tissue enriched, 32029.6 Intensity)
- PGAP1: (group enriched, 120851.4 Intensity)
- PHACTR4: (group enriched, 5414040.2 Intensity)
- PHAX: (tissue enhanced, 3810771.0 Intensity)
- PHC1: (tissue enriched, 142528.5 Intensity)
- PHC2: (tissue enhanced, 717652.9 Intensity)
- PHETA1: (tissue enriched, 2684858.6 Intensity)
- PHEX: (tissue enriched, 1376623.0 Intensity)
- PHF23: (group enriched, 1065662.7 Intensity)
- PI15: (group enriched, 2931863.3 Intensity)
- PIAS3: (group enriched, 19770.7 Intensity)
- PITPNC1: (tissue enhanced, 1586126.7 Intensity)
- PJVK: (tissue enriched, 217655.0 Intensity)
- PKD2: (tissue enhanced, 11439967.9 Intensity)
- PKDREJ: (tissue enriched, 8618.7 Intensity)
- PKNOX1: (group enriched, 120751.1 Intensity)
- PKNOX2: (group enriched, 7857.3 Intensity)
- PLAT: (tissue enhanced, 1709121.7 Intensity)
- PLCH1: (group enriched, 564791.4 Intensity)
- PLCXD3 (phosphatidylinositol specific phospholipase C X domain containing 3): (group enriched, 2922655.7 Intensity)
- PLEKHH1: (group enriched, 3844431.7 Intensity)
- PLGRKT: (group enriched, 52566071.4 Intensity)
- PLIN3: (tissue enhanced, 208090058.9 Intensity)
- PLXDC1: (group enriched, 983348.4 Intensity)
- PM20D2: (tissue enhanced, 4603023.2 Intensity)
- PNMA1: (group enriched, 981061.8 Intensity)
- PNPLA4 (patatin like domain 4, phospholipase and triacylglycerol lipase): (tissue enriched, 1464585.1 Intensity)
- PODN: (group enriched, 10128461.0 Intensity)
- POGLUT3: (tissue enhanced, 17121458.0 Intensity)
- POLA2: (group enriched, 524059.5 Intensity)
- POLE: (tissue enriched, 4374.3 Intensity)
- POLE4: (group enriched, 909039.3 Intensity)
- POLR1E: (group enriched, 2089702.1 Intensity)
- POLR1F: (tissue enhanced, 374500.9 Intensity)
- POLR1G: (tissue enhanced, 2318091.3 Intensity)
- POLR2I: (tissue enhanced, 5713668.8 Intensity)
- POLR3H: (group enriched, 107649.7 Intensity)
- POLR3K: (group enriched, 463010.7 Intensity)
- PPEF2: (tissue enriched, 1260315.0 Intensity)
- PPFIA3: (group enriched, 13873648.3 Intensity)
- PPP1R3E (protein phosphatase 1 regulatory subunit 3E): (tissue enhanced, 1813867.2 Intensity)
- PRKRIP1 (PRKR interacting protein 1): (group enriched, 13530492.9 Intensity)
- PRNP: (group enriched, 21742495.8 Intensity)
- PROC: (tissue enhanced, 3894329.2 Intensity)
- PRPF39: (tissue enhanced, 4651126.2 Intensity)
- PRR3: (group enriched, 8444.3 Intensity)
- PRR35: (group enriched, 2027407.6 Intensity)
- PRTFDC1: (group enriched, 1271143.0 Intensity)
- PSIP1: (tissue enhanced, 83488253.7 Intensity)
- PTK7: (tissue enhanced, 162307920.6 Intensity)
- PTMA (prothymosin alpha): (tissue enhanced, 197533644.2 Intensity)
- PTMS: (group enriched, 283535444.9 Intensity)
- PUM3: (group enriched, 704028.5 Intensity)
- PWP2: (tissue enhanced, 4573178.5 Intensity)
- PWWP3B: (tissue enriched, 3956328.3 Intensity)
- PYCR2: (tissue enhanced, 4671197.7 Intensity)
- RAB11FIP1: (tissue enhanced, 6262787.0 Intensity)
- RAI1: (group enriched, 1131520.5 Intensity)
- RASL12: (group enriched, 155604.4 Intensity)
- RBBP6: (tissue enhanced, 1392943.9 Intensity)
- RBBP8NL: (group enriched, 1299277.7 Intensity)
- RBCK1: (tissue enhanced, 18203371.0 Intensity)
- RBFOX2 (RNA binding fox-1 homolog 2): (tissue enhanced, 1118140.6 Intensity)
- RBM15B: (group enriched, 1510769.4 Intensity)
- RBM41: (tissue enriched, 597864.7 Intensity)
- RBMS3: (group enriched, 853778.4 Intensity)
- RBP1: (group enriched, 940724710.9 Intensity)
- RBPJ: (group enriched, 405089.1 Intensity)
- RCL1: (tissue enhanced, 1320860.9 Intensity)
- RCN3: (tissue enhanced, 37016335.7 Intensity)
- RICTOR: (group enriched, 6226484.2 Intensity)
- RILPL1: (tissue enhanced, 7925216.4 Intensity)
- RIOK1: (group enriched, 791856.5 Intensity)
- RLN1: (group enriched, 426512.5 Intensity)
- RNF169: (group enriched, 155526.7 Intensity)
- ROBO1: (group enriched, 3793152.1 Intensity)
- ROBO2: (group enriched, 3527135.0 Intensity)
- RPP25: (group enriched, 703696.0 Intensity)
- RRAGB: (tissue enriched, 715058.8 Intensity)
- RRP15: (tissue enhanced, 451166.0 Intensity)
- RYBP: (tissue enriched, 1443277.9 Intensity)
- SALL2: (group enriched, 6840.7 Intensity)
- SAMD9L: (group enriched, 856661.1 Intensity)
- SASH3 (SAM and SH3 domain containing 3): (tissue enhanced, 19226954.0 Intensity)
- SAXO6: (group enriched, 11871317.4 Intensity)
- SBSPON: (group enriched, 37017.1 Intensity)
- SCAF8: (group enriched, 1105569.9 Intensity)
- SCARF2: (group enriched, 66434.3 Intensity)
- SCUBE1 (signal peptide, CUB domain and EGF like domain containing 1): (group enriched, 450942.5 Intensity)
- SDC2: (tissue enriched, 14995679.6 Intensity)
- SDE2: (group enriched, 876096.8 Intensity)
- SDK2: (group enriched, 34600287.9 Intensity)
- SEMA3B: (group enriched, 2307894.3 Intensity)
- SEMA6C (semaphorin 6C): (tissue enriched, 8143.3 Intensity)
- SEPTIN4: (group enriched, 7956252.2 Intensity)
- SERPINC1 (serpin family C member 1): (tissue enhanced, 1276579099.5 Intensity)
- SERPINF1: (group enriched, 186433770.8 Intensity)
- SERTAD2 (SERTA domain containing 2): (group enriched, 152037.9 Intensity)
- SETDB1: (group enriched, 308991.0 Intensity)
- SETDB2: (group enriched, 27461.1 Intensity)
- SH3BP5L: (group enriched, 1189824.3 Intensity)
- SHB (SH2 domain containing adaptor protein B): (group enriched, 102232.5 Intensity)
- SIGLEC11: (group enriched, 316787.5 Intensity)
- SIRT1 (sirtuin 1): (group enriched, 37288.2 Intensity)
- SIX5: (tissue enriched, 31387.5 Intensity)
- SLC14A2: (tissue enriched, 55686.2 Intensity)
- SLC25A46: (tissue enhanced, 27259012.7 Intensity)
- SLC26A7: (tissue enhanced, 146227.5 Intensity)
- SLC75A1: (tissue enhanced, 2483486.3 Intensity)
- SLC9C1 (solute carrier family 9 member C1): (tissue enriched, 354694.6 Intensity)
- SMAD5 (SMAD family member 5): (tissue enhanced, 1387824.2 Intensity)
- SMARCD3: (tissue enhanced, 24363802.0 Intensity)
- SMC2: (group enriched, 24906721.9 Intensity)
- SMUG1: (group enriched, 141804.3 Intensity)
- SNAPC5: (tissue enriched, 625245.4 Intensity)
- SNCG: (group enriched, 164278894.9 Intensity)
- SOWAHB: (tissue enriched, 16247.8 Intensity)
- SP110 (SP110 nuclear body protein): (group enriched, 2112856.2 Intensity)
- SP4: (tissue enriched, 910229.5 Intensity)
- SPATA19: (tissue enriched, 8699.9 Intensity)
- SPATA31D1: (tissue enriched, 688107.4 Intensity)
- SPEN: (group enriched, 2441912.6 Intensity)
- SPOUT1: (group enriched, 1242801.6 Intensity)
- SRPX2: (group enriched, 1510181.8 Intensity)
- SRSF12: (tissue enriched, 658119.6 Intensity)
- SRSF9: (tissue enhanced, 172582549.0 Intensity)
- SS18: (tissue enhanced, 1195069.2 Intensity)
- SS18L1: (group enriched, 1418222.6 Intensity)
- SSBP2: (group enriched, 1370880.1 Intensity)
- SSBP3 (single stranded DNA binding protein 3): (group enriched, 148411.5 Intensity)
- SSBP4: (tissue enhanced, 40781.9 Intensity)
- SSU72: (group enriched, 2254438.0 Intensity)
- ST3GAL4: (tissue enriched, 921060.2 Intensity)
- STAR: (tissue enriched, 2632427.4 Intensity)
- SULF2: (group enriched, 4904274.6 Intensity)
- SURF6: (group enriched, 4604768.2 Intensity)
- TADA3: (group enriched, 896135.2 Intensity)
- TAF1: (group enriched, 368288.5 Intensity)
- TAF13: (tissue enriched, 2026112.6 Intensity)
- TAF3: (group enriched, 296663.5 Intensity)
- TAF8: (group enriched, 12636.6 Intensity)
- TAP1: (tissue enhanced, 10817686.7 Intensity)
- TASOR: (group enriched, 205361.3 Intensity)
- TASP1: (group enriched, 154908.9 Intensity)
- TBL1X (transducin beta like 1 X-linked): (group enriched, 46229.5 Intensity)
- TCEA3: (group enriched, 656557.8 Intensity)
- TCEAL1: (tissue enriched, 8333687.6 Intensity)
- TCEAL2: (group enriched, 310767.5 Intensity)
- TCEAL3: (tissue enhanced, 29857866.3 Intensity)
- TCEAL4: (tissue enriched, 94206146.1 Intensity)
- TCEAL6: (tissue enhanced, 7461235.3 Intensity)
- TCTN1: (group enriched, 143861.9 Intensity)
- TEAD1: (tissue enriched, 5025381.4 Intensity)
- TEAD3: (tissue enriched, 12431.7 Intensity)
- TECPR2: (tissue enhanced, 9604510.2 Intensity)
- TENM4: (group enriched, 6043332.2 Intensity)
- TEX13D: (tissue enriched, 279438.7 Intensity)
- TFPT: (group enriched, 135540.8 Intensity)
- THBD: (group enriched, 266240.5 Intensity)
- THBS2: (group enriched, 7342011.4 Intensity)
- THSD7A: (group enriched, 1975609.2 Intensity)
- TINF2: (group enriched, 165141.4 Intensity)
- TIPE3: (group enriched, 1768846.3 Intensity)
- TLE3: (group enriched, 542041.5 Intensity)
- TMEM126B (transmembrane protein 126B): (group enriched, 474405.5 Intensity)
- TMEM168: (group enriched, 868042.0 Intensity)
- TMEM41A (transmembrane protein 41A): (tissue enhanced, 220157.2 Intensity)
- TMSB10: (tissue enriched, 8130401.4 Intensity)
- TP53INP2: (tissue enhanced, 1379266.2 Intensity)
- TRBJ1-3: (tissue enriched, 69150.0 Intensity)
- TRIM24: (tissue enhanced, 523072.6 Intensity)
- TRIM27: (group enriched, 311542.4 Intensity)
- TRIM35: (group enriched, 1145691.9 Intensity)
- TRPM6 (transient receptor potential cation channel subfamily M member 6): (tissue enriched, 4115.7 Intensity)
- TSC22D3: (group enriched, 6897833.7 Intensity)
- TSHR: (group enriched, 7939.8 Intensity)
- TSHZ3: (tissue enriched, 9038.1 Intensity)
- TSSC4: (tissue enhanced, 2440283.5 Intensity)
- TTC17 (tetratricopeptide repeat domain 17): (group enriched, 677852.2 Intensity)
- TTC21A: (tissue enriched, 4128.4 Intensity)
- TTC33: (group enriched, 423730.7 Intensity)
- TTC4: (tissue enhanced, 3372678.3 Intensity)
- TUBB8: (group enriched, 463090.1 Intensity)
- TULP3: (group enriched, 3760810.6 Intensity)
- TUSC3: (group enriched, 390204.3 Intensity)
- TUT1: (tissue enhanced, 506458.7 Intensity)
- TWSG1: (tissue enriched, 3820333.5 Intensity)
- TYRO3: (group enriched, 634025.7 Intensity)
- UBR2: (tissue enriched, 5409319.4 Intensity)
- UIMC1: (group enriched, 782184.0 Intensity)
- URB2: (group enriched, 10991577.3 Intensity)
- URI1: (group enriched, 3200779.5 Intensity)
- USF2: (group enriched, 3249769.6 Intensity)
- UVSSA (UV stimulated scaffold protein A): (group enriched, 197621.1 Intensity)
- VGLL4: (group enriched, 3083982.3 Intensity)
- VLDLR: (group enriched, 1186782.2 Intensity)
- VPS72 (vacuolar protein sorting 72 homolog): (group enriched, 444535.5 Intensity)
- VSIR (V-set immunoregulatory receptor): (group enriched, 4747202.3 Intensity)
- WAPL: (group enriched, 613236.0 Intensity)
- WDPCP: (group enriched, 1299003.8 Intensity)
- WDR3: (group enriched, 1335883.6 Intensity)
- WDR74: (group enriched, 834685.3 Intensity)
- WIPF3: (tissue enhanced, 3370305.6 Intensity)
- WIZ: (group enriched, 433414.6 Intensity)
- WNT2B: (group enriched, 2309171.6 Intensity)
- WNT5A: (tissue enriched, 7052992.3 Intensity)
- WRAP53: (tissue enhanced, 1224090.0 Intensity)
- WWTR1: (tissue enriched, 14826.8 Intensity)
- XIRP1: (group enriched, 247066732.2 Intensity)
- YAF2: (group enriched, 429110.2 Intensity)
- YEATS2: (tissue enriched, 1059085.3 Intensity)
- YIPF1: (tissue enhanced, 535144.6 Intensity)
- ZBED3 (zinc finger BED-type containing 3): (tissue enriched, 204480.8 Intensity)
- ZBTB35: (group enriched, 157005.2 Intensity)
- ZBTB45: (tissue enriched, 16236.7 Intensity)
- ZC3H13: (group enriched, 5142731.9 Intensity)
- ZCCHC3: (tissue enhanced, 84892.2 Intensity)
- ZFAND1: (group enriched, 206753.4 Intensity)
- ZFAND6: (group enriched, 4103233.8 Intensity)
- ZFP28: (tissue enriched, 279084.1 Intensity)
- ZFP64: (tissue enriched, 291499.2 Intensity)
- ZFPL1: (tissue enhanced, 908870.3 Intensity)
- ZGRF1: (tissue enriched, 34357.5 Intensity)
- ZHX3: (group enriched, 135570.6 Intensity)
- ZMYND11: (group enriched, 152127.3 Intensity)
- ZMYND8: (tissue enhanced, 493007.4 Intensity)
- ZNF155: (tissue enriched, 184818.0 Intensity)
- ZNF189: (group enriched, 122562.9 Intensity)
- ZNF280D: (tissue enriched, 1743421.9 Intensity)
- ZNF333: (tissue enriched, 269398.6 Intensity)
- ZNF503: (tissue enriched, 1121002.4 Intensity)
- ZNF524: (group enriched, 122108.6 Intensity)
- ZNF573: (tissue enriched, 214881.4 Intensity)
- ZNF593 (zinc finger protein 593): (group enriched, 475728.3 Intensity)
- ZNF609: (group enriched, 3321284.2 Intensity)
- ZNF787: (tissue enhanced, 1170604.3 Intensity)
- ZNHIT6 (zinc finger HIT-type containing 6): (tissue enriched, 1098340.8 Intensity)
- ZP2: (tissue enriched, 146836.0 Intensity)
- ZP3: (tissue enriched, 9295839.5 Intensity)
- ZP4: (tissue enriched, 2078475.8 Intensity)

Gene class: Elevated expression in ovary (tissue (protein))
